GO term: negative regulation of meiotic cell cycle
Species: Aspergillus nidulans FGSC A4
Database: Gene Ontology annotations
Description: Any process that stops, prevents or reduces the rate or extent of progression through the meiotic cell cycle.
Identifier: GO:0051447
Synonyms: down regulation of progression through meiotic cell cycle; down-regulation of progression through meiotic cell cycle; downregulation of progression through meiotic cell cycle; negative regulation of meiotic cell cycle progression; negative regulation of progression through meiotic cell cycle
Parent terms: is a negative regulation of cell cycle; is a regulation of meiotic cell cycle; is a negative regulation of reproductive process
Regulates: negatively regulates meiotic cell cycle
Child terms with annotated genes: negative regulation of sexual sporulation resulting in formation of a cellular spore (8); negative regulation of meiotic nuclear division (5); negative regulation of meiotic cell cycle phase transition (4)
Aspect: biological process
Evidence codes: IEA electronic annotation

Genes annotated directly (1):
- ANIA_05822 (tyrosine protein kinase SWE1): involved in, IEA

Further genes annotated to more specific terms (15):
- hosA (histone deacetylase HOS2)
- ANIA_00103 (uncharacterized protein)
- ANIA_06578 (protein osaA)
- ANIA_05494 (serine/threonine protein kinase chkA)
- ppoA
- imeB (protein imeB)
- gprD (protein gprD)
- ANIA_08262 (protein gprH)
- ANIA_06749 (protein llmF)
- ANIA_01359 (protein axl2)
- ANIA_05516 (putative meiosis specific protein Hop1)
- ANIA_02927 (serine/threonine/tyrosine protein kinase MPS1)
- ANIA_05815 (aurora family serine/threonine-protein kinase)
- fhpA (flavohemoprotein)
- ANIA_02511 (spindle checkpoint protein MAD2)
